Phenotype: abnormal kidney development
Species: Mus musculus
Database: Mouse Genome Informatics, Mammalian Phenotype annotations of single-gene genotypes
Description: any anomaly in the differentiation of the paired organs responsible for urine secretion
Identifier: MP:0000527
Synonyms: abnormal nephrogenesis; abnormal renal development; kidney development abnormalities
Parent terms: is a abnormal kidney morphology; is a abnormal urinary system development
Child terms with annotated genes: delayed kidney development (21); abnormal kidney medulla development (2); abnormal kidney mesenchyme morphology (28); abnormal nephrogenic zone morphology (12); abnormal metanephros morphology (21); abnormal metanephric ureteric bud development (5)

Genes whose perturbation gives this phenotype (68):
- Mmp14 (matrix metallopeptidase 14 (membrane-inserted)): Mmp14<tm1Ski>/Mmp14<tm1Ski> PMID:20727881
- Slc19a1 (solute carrier family 19 (folate transporter), member 1): Slc19a1<tm1Gold>/Slc19a1<tm1Gold> PMID:11266438
- Br (brachyrrhine): Br/Br PMID:11511678
- Gpc3 (glypican 3): Gpc3<tm1Fil>/Y PMID:10402475; Gpc3<tm1Fil>/Gpc3<+> PMID:10402475; Gpc3<tm1Fil>/Gpc3<tm1Fil> PMID:10402475
- Cdh4 (cadherin 4): Cdh4<tm1Semb>/Cdh4<tm1Semb> PMID:11839813
- Fgfr2 (fibroblast growth factor receptor 2): Fgfr2<tm3Dsn>/Fgfr2<tm3Dsn> PMID:11180951
- Pax2 (paired box 2): Pax2<tm1Pgr>/Pax2<tm1Pgr> PMID:8575306; Pax2<tm2(Pax5)Mbu>/Pax2<tm2(Pax5)Mbu> PMID:10934015; Pax2<tm1Mbu>/Pax2<tm2(Pax5)Mbu> PMID:10934015; 5 more
- Lifr (LIF receptor alpha): Lifr<tm1Imx>/Lifr<tm1Imx> PMID:28334964
- Parva (parvin, alpha): Parva<tm1Ref>/Parva<tm1Ref> PMID:19829382
- Foxd1 (forkhead box D1): Foxd1<tm1Lai>/Foxd1<tm1Lai> PMID:8666231
- Gdnf (glial cell line derived neurotrophic factor): Gdnf<tm1Lmgd>/Gdnf<tm1Lmgd> PMID:8657307; Gdnf<tm1Lmgd>/Gdnf<+> PMID:8657307
- Grip1 (glutamate receptor interacting protein 1): Grip1<tm1Rha>/Grip1<tm1Rha> PMID:14730302
- Gfra1 (glial cell line derived neurotrophic factor family receptor alpha 1): Gfra1<tm1Bjh>/Gfra1<tm1Bjh> PMID:10682708
- Osr1 (odd-skipped related transcription factor 1): Osr1<tm1Jian>/Osr1<tm1Jian> PMID:16223478
- Fryl (FRY like transcription coactivator): Fryl<Gt(Ayu21-T312)Imeg>/Fryl<Gt(Ayu21-T312)Imeg> PMID:29409347
- Cdh6 (cadherin 6): Cdh6<tm1Sma>/Cdh6<tm1Sma> PMID:10864459
- Lamc1 (laminin, gamma 1): Lamc1<tm1Umr>/Lamc1<tm1Umr> PMID:12015298
- Ret (ret proto-oncogene): Ret<tm3.1(RET)Jmi>/Ret<+> PMID:15469971; Ret<tm9(RET)Jmi>/Ret<tm9(RET)Jmi> PMID:16452504; Ret<tm11(RET)Jmi>/Ret<tm11(RET)Jmi> PMID:16452504; 1 more
- Dspp (dentin sialophosphoprotein): Dspp<tm1Kul>/Dspp<tm1Kul> PMID:16937369
- Tcf21 (transcription factor 21): Tcf21<tm1Eno>/Tcf21<tm1Eno> PMID:10944221; Tcf21<tm1Jrt>/Tcf21<tm1Jrt> PMID:10572052; Tcf21<tm2Eno>/Tcf21<tm2Eno> PMID:10944221
- Foxc1 (forkhead box C1): Foxc1<ch>/Foxc1<ch> PMID:5500588
- Trps1 (transcriptional repressor GATA binding 1): Trps1<tm1Ymur>/Trps1<tm1Ymur> PMID:19820125
- Dchs1 (dachsous cadherin related 1): Dchs1<tm1.2Irv>/Dchs1<tm1.2Irv> PMID:21303848
- Bcl2 (B cell leukemia/lymphoma 2): Bcl2<tm1Dlo>/Bcl2<tm1Dlo> PMID:8623928; Bcl2<tm1Dlo>/Bcl2<tm1Dlo> PMID:11709185
- Bmp7 (bone morphogenetic protein 7): Bmp7<tm1Rob>/Bmp7<tm1Rob> PMID:7590254; Bmp7<Tg(BCL2)114Cro>/Bmp7<Tg(BCL2)114Cro> PMID:9013703; Bmp7<tm2Rob>/Bmp7<tm2Rob> PMID:16154126
- Stk36 (serine/threonine kinase 36): Stk36<tm1Fjs>/Stk36<tm1Fjs> PMID:16055717
- Fras1 (Fraser extracellular matrix complex subunit 1): Fras1<bl>/Fras1<bl> PMID:12766769
- Cilk1 (ciliogenesis associated kinase 1): Cilk1<tm1a(KOMP)Mbp>/Cilk1<tm1a(KOMP)Mbp> PMID:24853502
- Axin1 (axin 1): Axin1<Fu>/Axin1<+> PMID:13340237; Axin1<Fu>/Axin1<Fu> PMID:13340237
- Emx2 (empty spiracles homeobox 2): Emx2<tm1Sia>/Emx2<tm1Sia> PMID:9165114
- Adamts18 (ADAM metallopeptidase with thrombospondin type 1 motif 18): Adamts18<tm1(KOMP)Vlcg>/Adamts18<tm1(KOMP)Vlcg> PMID:31242448
- Gdf11 (growth differentiation factor 11): Gdf11<tm1Sjl>/Gdf11<tm1Sjl> PMID:10391213; Gdf11<tm1Sjl>/Gdf11<+> PMID:12729564; Gdf11<tm1Clf>/Gdf11<tm1Clf> PMID:12546816
- Frem1 (Fras1 related extracellular matrix protein 1): Frem1<tm1Ksek>/Frem1<tm1Ksek> PMID:22613833
- Bmp4 (bone morphogenetic protein 4): Bmp4<tm2Blh>/Bmp4<+> PMID:10749566
- Cdk13 (cyclin dependent kinase 13): Cdk13<tm1d(EUCOMM)Hmgu>/Cdk13<tm1d(EUCOMM)Hmgu> PMID:31440507
- Fgfrl1 (fibroblast growth factor receptor-like 1): Fgfrl1<tm1True>/Fgfrl1<tm1True> PMID:19715689
- Lama5 (laminin, alpha 5): Lama5<tm1Jhm>/Lama5<tm1Jhm> PMID:10625553
- Bdkrb2 (bradykinin receptor, beta 2): Bdkrb2<tm1Jfh>/Bdkrb2<tm1Jfh> PMID:11015607
- Twsg1 (twisted gastrulation BMP signaling modulator 1): Twsg1<tm1Nosa>/Twsg1<tm1Nosa> PMID:12665593
- Itga8 (integrin alpha 8): Itga8<tm1Lfr>/Itga8<tm1Lfr> PMID:17537792
- Npnt (nephronectin): Npnt<tm1.1Lfr>/Npnt<tm1.1Lfr> PMID:17537792; Npnt<em1Zhwe>/Npnt<em1Zhwe> PMID:34049960
- Slit2 (slit guidance ligand 2): Slit2<tm1Matl>/Slit2<tm1Matl> PMID:15130495
- Galc (galactosylceramidase): Galc<twi>/Galc<twi> PMID:6319815
- Kif26b (kinesin family member 26B): Kif26b<tm1.1Ryn>/Kif26b<tm1.1Ryn> PMID:20439720
- Cited2 (Cbp/p300-interacting transactivator, with Glu/Asp-rich carboxy-terminal domain, 2): Cited2<tm1Bha>/Cited2<tm1Bha> PMID:17615577; Cited2<tm1Jpmb>/Cited2<tm1Jpmb> PMID:17615577
- Wt1 (WT1 transcription factor): Wt1<tm1Jae>/Wt1<tm1Jae> PMID:8395349; Wt1<tm1Mlh>/Wt1<tm1Mlh> PMID:18040647
- Wnt9b (WNT family member 9B): Wnt9b<tm1.1Amc>/Wnt9b<tm1.1Amc> PMID:16054034; Wnt9b<tm1.1Amc>/Wnt9b<tm1.1Amc> PMID:18682239
- Wnt4 (WNT family member 4): Wnt4<tm1.2Boer>/Wnt4<tm1.2Boer> PMID:20371632
- Xdh (xanthine dehydrogenase): Xdh<tm1Fink>/Xdh<tm1Fink> PMID:15528468
- Hs2st1 (heparan sulfate 2-O-sulfotransferase 1): Hs2st1<Gt(pGT1.8TM)ST125Nimr>/Hs2st1<Gt(pGT1.8TM)ST125Nimr> PMID:9637690
- Arl3 (ADP-ribosylation factor-like 3): Arl3<Gt(OST263303)Lex>/Arl3<Gt(OST263303)Lex> PMID:16565502
- Amer1 (APC membrane recruitment 1): Amer1<tm1.2Nbar>/Y PMID:21571217
- Notum (notum palmitoleoyl-protein carboxylesterase): Notum<em150Sinn>/Notum<em150Sinn> PMID:29428562
- Dlg1 (discs large MAGUK scaffold protein 1): Dlg1<Gt(gt1.8geo)1Ber>/Dlg1<Gt(gt1.8geo)1Ber> PMID:16105026
- Sall1 (spalt like transcription factor 1): Sall1<tm1Mrau>/Sall1<+> PMID:12915476
- Pskh1 (protein serine kinase H1): Pskh1<mpc232H>/Pskh1<mpc232H> PMID:27534441
- Rspo2 (R-spondin 2): Rspo2<ftls>/Rspo2<ftls> PMID:12782276
- Mafb (MAF bZIP transcription factor B): Mafb<tm1.2Good>/Mafb<tm1.2Good> PMID:24327562
- Jmjd6 (jumonji domain containing 6): Jmjd6<tm1Gbf>/Jmjd6<tm1Gbf> PMID:15345036
- Fat4 (FAT atypical cadherin 4): Fat4<tm1.1Hmc>/Fat4<tm1.1Hmc> PMID:18604206; Fat4<tm1.1Hmc>/Fat4<tm1.1Hmc> PMID:21303848
- Agtr2 (angiotensin II receptor, type 2): Agtr2<tm1Tin>/Y PMID:10024874; Agtr2<tm1Tin>/Agtr2<tm1Tin> PMID:10024874
- Fgf7 (fibroblast growth factor 7): Fgf7<tm1Efu>/Fgf7<tm1Efu> PMID:9876183
- Bag6 (BCL2-associated athanogene 6): Bag6<tm1Pmc>/Bag6<tm1Pmc> PMID:16287848
- Six1 (sine oculis-related homeobox 1): Six1<tm1Rsd>/Six1<tm1Rsd> PMID:14628042
- Six2 (sine oculis-related homeobox 2): Six2<tm1Gco>/Six2<tm1Gco> PMID:17036046; Six2<tm1Gco>/Six2<tm1Gco> PMID:18682239
- Nmnat2 (nicotinamide nucleotide adenylyltransferase 2): Nmnat2<Tn(sb-Tyr)2172.P9KK4BOve>/Nmnat2<Tn(sb-Tyr)2172.P9KK4BOve> PMID:23082226
- Lrp4 (low density lipoprotein receptor-related protein 4): Lrp4<tm2Her>/Lrp4<tm2Her> PMID:20454682
- Ptgs2 (prostaglandin-endoperoxide synthase 2): Ptgs2<tm1Jed>/Ptgs2<tm1Jed> PMID:7477380; Ptgs2<tm1Unc>/Ptgs2<tm1Unc> PMID:8521477; Ptgs2<tm1Jed>/Ptgs2<tm1Jed> PMID:11115063; 1 more

Further genes annotated to more specific terms (26):
- Bicc1 (BicC family RNA binding protein 1)
- Cbs (cystathionine beta-synthase)
- Cdkn1c (cyclin dependent kinase inhibitor 1C)
- Col4a1 (collagen, type IV, alpha 1)
- Ctnnbip1 (catenin beta interacting protein 1)
- Eya1 (EYA transcriptional coactivator and phosphatase 1)
- Fgf10 (fibroblast growth factor 10)
- Gnas (GNAS complex locus)
- Grem1 (gremlin 1, DAN family BMP antagonist)
- Igf2bp1 (insulin-like growth factor 2 mRNA binding protein 1)
- Ilk (integrin linked kinase)
- Krd (kidney and retinal defects)
- Lgr4 (leucine-rich repeat-containing G protein-coupled receptor 4)
- Lhx1 (LIM homeobox protein 1)
- Mycn (Mycn proto-oncogene, bHLH transcription factor)
- Nf1 (neurofibromin 1)
- Pbx1 (pre B cell leukemia homeobox 1)
- Pex5 (peroxisomal biogenesis factor 5)
- Plxnb1 (plexin B1)
- Pou3f3 (POU domain, class 3, transcription factor 3)
- Rdh10 (retinol dehydrogenase 10 (all-trans))
- Slc4a5 (solute carrier family 4, sodium bicarbonate cotransporter, member 5)
- Slc7a7 (solute carrier family 7 (cationic amino acid transporter, y+ system), member 7)
- Spry1 (sprouty RTK signaling antagonist 1)
- Vegfa (vascular endothelial growth factor A)
- Wnt11 (WNT family member 11)
